Gene set: regulation of JNK cascade
Species: Homo sapiens
Database: Harmonizome dataset GO Biological Process Annotations 2025
Description: Any process that modulates the frequency, rate or extent of signal transduction mediated by the JNK cascade. (Gene Ontology, GO_0046328)
Link: http://amigo.geneontology.org/amigo/term/GO:0046328
Set type: biological process
Association: gene-biological process associations from curated gene annotations
Measurement: association by literature curation

Genes (116):
- CCN2 (cellular communication network factor 2)
- CCL19 (C-C motif chemokine ligand 19)
- TGFBR3 (transforming growth factor beta receptor 3)
- FZD10 (frizzled class receptor 10)
- CCR7 (C-C motif chemokine receptor 7)
- NRK (Nik related kinase)
- MINK1 (misshapen like kinase 1)
- PHLPP1 (PH domain and leucine rich repeat protein phosphatase 1)
- MAP3K10 (mitogen-activated protein kinase kinase kinase 10)
- DUSP3 (dual specificity phosphatase 3)
- PRKN (parkin RBR E3 ubiquitin protein ligase)
- DAB2IP (DAB2 interacting protein)
- TAOK2 (TAO kinase 2)
- NAIP (NLR family apoptosis inhibitory protein)
- SERPINF2 (serpin family F member 2)
- TNFRSF19 (TNF receptor superfamily member 19)
- ITCH (itchy E3 ubiquitin protein ligase)
- GADD45B (growth arrest and DNA damage inducible beta)
- MAPK8IP2 (mitogen-activated protein kinase 8 interacting protein 2)
- MFHAS1 (multifunctional ROCO family signaling regulator 1)
- DKK1 (dickkopf Wnt signaling pathway inhibitor 1)
- CD27 (CD27 molecule)
- HRAS (HRas proto-oncogene, GTPase)
- SH3RF2 (SH3 domain containing ring finger 2)
- LTBR (lymphotoxin beta receptor)
- KLHL31 (kelch like family member 31)
- EDN1 (endothelin 1)
- DVL2 (dishevelled segment polarity protein 2)
- CCDC88C (coiled-coil and HOOK domain protein 88C)
- APP (amyloid beta precursor protein)
- FZD7 (frizzled class receptor 7)
- MTURN (maturin, neural progenitor differentiation regulator homolog)
- AMBP (alpha-1-microglobulin/bikunin precursor)
- RAP2A (RAP2A, member of RAS oncogene family)
- TAOK1 (TAO kinase 1)
- FLT4 (fms related receptor tyrosine kinase 4)
- CRACR2A (calcium release activated channel regulator 2A)
- PJA2 (praja ring finger ubiquitin ligase 2)
- MECOM (MDS1 and EVI1 complex locus)
- PYCARD (PYD and CARD domain containing)
- ZNF622 (zinc finger protein 622)
- IL1B (interleukin 1 beta)
- TRAF4 (TNF receptor associated factor 4)
- GPS2 (G protein pathway suppressor 2)
- CCL21 (C-C motif chemokine ligand 21)
- HMGB1 (high mobility group box 1)
- GADD45G (growth arrest and DNA damage inducible gamma)
- RASSF2 (Ras association domain family member 2)
- MAP4K2 (mitogen-activated protein kinase kinase kinase kinase 2)
- ZMYND11 (zinc finger MYND-type containing 11)
- MBIP (MAP3K12 binding inhibitory protein 1)
- PTK2B (protein tyrosine kinase 2 beta)
- RIPK1 (receptor interacting serine/threonine kinase 1)
- PER1 (period circadian regulator 1)
- MAPK8IP1 (mitogen-activated protein kinase 8 interacting protein 1)
- MAPKBP1 (mitogen-activated protein kinase binding protein 1)
- MAPK8IP3 (mitogen-activated protein kinase 8 interacting protein 3)
- ANKRD6 (ankyrin repeat domain 6)
- UNC5CL (unc-5 family C-terminal like)
- SLAMF1 (signaling lymphocytic activation molecule family member 1)
- AXIN1 (axin 1)
- SIRPA (signal regulatory protein alpha)
- BIRC7 (baculoviral IAP repeat containing 7)
- COPS5 (COP9 signalosome subunit 5)
- CARD9 (caspase recruitment domain family member 9)
- MDFIC2 (MyoD family inhibitor domain containing 2)
- NOD2 (nucleotide binding oligomerization domain containing 2)
- DACT1 (dishevelled binding antagonist of beta catenin 1)
- TNF (tumor necrosis factor)
- FCGR2B (Fc gamma receptor IIb)
- AIDA (axin interactor, dorsalization associated)
- MDFI (MyoD family inhibitor)
- WNT7B (Wnt family member 7B)
- MARVELD3 (MARVEL domain containing 3)
- TLR9 (toll like receptor 9)
- MAP3K11 (mitogen-activated protein kinase kinase kinase 11)
- MYOC (myocilin)
- PINK1 (PTEN induced kinase 1)
- DUSP22 (dual specificity phosphatase 22)
- TIRAP (TIR domain containing adaptor protein)
- RNF13 (ring finger protein 13)
- PRMT1 (protein arginine methyltransferase 1)
- XIAP (X-linked inhibitor of apoptosis)
- F2RL1 (F2R like trypsin receptor 1)
- EPHB1 (EPH receptor B1)
- EDA2R (ectodysplasin A2 receptor)
- SH3RF1 (SH3 domain containing ring finger 1)
- ZNF675 (zinc finger protein 675)
- SH3RF3 (SH3 domain containing ring finger 3)
- FKTN (fukutin)
- TPD52L1 (TPD52 like 1)
- DUSP19 (dual specificity phosphatase 19)
- TLR3 (toll like receptor 3)
- IGF1R (insulin like growth factor 1 receptor)
- GADD45A (growth arrest and DNA damage inducible alpha)
- SEMA3A (semaphorin 3A)
- WNT16 (Wnt family member 16)
- TAOK3 (TAO kinase 3)
- NCOR1 (nuclear receptor corepressor 1)
- AGER (advanced glycosylation end-product specific receptor)
- MEN1 (menin 1)
- WNT7A (Wnt family member 7A)
- EDAR (ectodysplasin A receptor)
- HIPK2 (homeodomain interacting protein kinase 2)
- MAP4K4 (mitogen-activated protein kinase kinase kinase kinase 4)
- DVL3 (dishevelled segment polarity protein 3)
- PLCB1 (phospholipase C beta 1)
- FGF19 (fibroblast growth factor 19)
- TNIK (TRAF2 and NCK interacting kinase)
- ULK4 (unc-51 like kinase 4)
- HDAC3 (histone deacetylase 3)
- SDCBP (syndecan binding protein)
- MDFIC (MyoD family inhibitor domain containing)
- DUSP10 (dual specificity phosphatase 10)
- MAP3K5 (mitogen-activated protein kinase kinase kinase 5)
- CYLD (CYLD lysine 63 deubiquitinase)
